Organism: Mus musculus
Source: Gene Ontology annotations
Aspect: cellular component
Evidence codes: EXP inferred from experiment; IBA biological aspect of ancestor; IDA direct assay; IEA electronic annotation; IMP mutant phenotype; ISA sequence alignment; ISO sequence orthology; ISS sequence or structural similarity; TAS traceable author statement

Genes annotated directly (109):
- Abcg2 (ATP binding cassette subfamily G member 2 (Junior blood group)): is active in, IDA PMID:19032939
- Abhd2 (abhydrolase domain containing 2): located in, IDA PMID:26989199
- Ace3 (angiotensin I converting enzyme 3): located in, IDA (part of sperm) PMID:20421979
- Acr (acrosin prepropeptide): is active in, IBA | located in, IDA (part of sperm) PMID:7798216; IEA; ISO
- Acrbp (proacrosin binding protein): is active in, IBA | located in, IDA PMID:22357636; IDA (part of spermatocyte) PMID:23426433; IDA (part of spermatid) PMID:23426433; IEA; 1 more
- Acrv1: located in, IDA PMID:1591350; IDA PMID:16093322; IEA; ISO
- Actl7a (actin-like 7a): located in, IMP PMID:21278383; ISS; IEA; ISO
- Akap3 (A kinase anchor protein 3): located in, IDA (part of sperm) PMID:11278869; IEA
- Atp6v0a2 (ATPase, H+ transporting, lysosomal V0 subunit A2): located in, IDA PMID:11872743
- Atp6v1e2 (ATPase, H+ transporting, lysosomal V1 subunit E2): located in, IDA PMID:11872743
- Atp8b3 (ATPase, class I, type 8B, member 3): located in, IDA (part of spermatid) PMID:14975727
- Atp8b5 (ATPase, class I, type 8B, member 5): located in, IDA PMID:19657017
- Cabs1 (calcium binding protein, spermatid specific 1): is active in, IBA | located in, IDA PMID:33440775; IEA
- Calcr (calcitonin receptor): located in, IDA (part of sperm) PMID:12704735
- Capn11 (calpain 11): located in, IDA (part of sperm; part of cauda epididymis) PMID:16541461; IEA
- Catsper3 (cation channel, sperm associated 3): is active in, IBA | located in, IDA (part of spermatid) PMID:16107607; IDA (part of sperm) PMID:16107607
- Catsper4 (cation channel, sperm associated 4): is active in, IBA | located in, IDA (part of spermatid) PMID:16107607; IDA (part of sperm) PMID:16107607
- Ccdc62 (coiled-coil domain containing 62): located in, IDA PMID:28339613; IEA; ISO
- Cct6a (chaperonin containing TCP1 subunit 6A): located in, IDA PMID:21880732
- Cep131 (centrosomal protein 131): located in, IDA (part of spermatid; part of testis) PMID:24415959; IEA
- Clpsl2 (colipase-like 2): is active in, IDA PMID:29323738
- Crcp (calcitonin gene-related peptide-receptor component protein): located in, IDA PMID:10067875
- Ct55 (cancer/testis antigen 55): located in, IDA PMID:36481789; IEA; ISO
- Cxadr (coxsackie virus and adenovirus receptor): located in, IDA (part of sperm) PMID:16410001
- Cylc1 (cylicin, basic protein of sperm head cytoskeleton 1): is active in, IDA PMID:38573307
- Cypt1 (cysteine-rich perinuclear theca 1): located in, IDA PMID:15286030
- Dkkl1 (dickkopf-like 1): is active in, IBA | located in, IDA PMID:15892050; IDA PMID:19176879; IEA
- Dnajb3 (DnaJ heat shock protein family (Hsp40) member B3): located in, IDA (part of spermatid) PMID:11466217
- Dpep3 (dipeptidase 3): located in, IDA PMID:21724266
- Dynlt4 (dynein light chain Tctex-type 4): located in, IDA PMID:23789093; IEA; ISO
- Enkur (enkurin, TRPC channel interacting protein): is active in, IBA | located in, IDA PMID:15385169
- Eppin (epididymal peptidase inhibitor): located in, IDA PMID:12909348
- Fam170b (family with sequence similarity 170, member B): is active in, IBA | located in, IDA PMID:26179146; IEA; ISO
- Fam220a (family with sequence similarity 220, member A): located in, IDA PMID:19659802; IEA
- Fndc3a (fibronectin type III domain containing 3A): located in, IDA (part of spermatid; part of testis) PMID:16904100; IDA (part of Leydig cell; part of testis) PMID:16904100
- Fsip1 (fibrous sheath-interacting protein 1): is active in, IMP PMID:33901807
- Glipr1l1 (GLI pathogenesis-related 1 like 1): located in, IDA PMID:20219979; IDA PMID:31672133; IEA
- Gm14569 (predicted gene 14569): located in, IDA PMID:28203736; IEA
- Gpx5 (glutathione peroxidase 5): located in, IDA PMID:19546506
- Hexb (hexosaminidase B): located in, IDA (part of sperm) PMID:8269854
- Hyal3 (hyaluronoglucosaminidase 3): is active in, IBA | located in, IDA PMID:20586096; IEA
- Hyal5 (hyaluronoglucosaminidase 5): is active in, IBA | located in, IDA PMID:16330764
- Ica1l (islet cell autoantigen 1-like): located in, IDA PMID:26306493
- Ift20 (intraflagellar transport 20): located in, IDA PMID:31816150; IDA (part of spermatid) PMID:31816150; IEA
- Iqcf1 (IQ motif containing F1): is active in, IBA | located in, IDA PMID:25380116; IEA; ISO
- Iqub (IQ motif and ubiquitin domain containing): is active in, IBA | located in, IDA PMID:19706271
- Izumo1 (izumo sperm-egg fusion 1): located in, IDA (part of sperm) PMID:20421979; IDA PMID:31672133; IDA PMID:32529245
- Knl1 (kinetochore scaffold 1): located in, IEA; ISO
- Lrguk (leucine-rich repeats and guanylate kinase domain containing): is active in, IBA | located in, IDA PMID:25781171; IEA
- Ly6k (lymphocyte antigen 6 family member K): is active in, IBA | located in, IDA PMID:27005865; IEA
- Lypd4 (Ly6/Plaur domain containing 4): is active in, IDA PMID:32040177
- Lyzl4 (lysozyme-like 4): is active in, IBA | located in, IDA PMID:21444326; IEA
- Mroh2b (maestro heat-like repeat family member 2B): is active in, IBA | located in, IDA PMID:27105888; IEA
- Mycbpap (MYCBP associated protein): located in, IDA PMID:39704931; IEA; ISO
- Ncf2 (neutrophil cytosolic factor 2): located in, IDA PMID:15850784
- Nudt1 (nudix hydrolase 1): located in, IEA; ISO
- Osbp2 (oxysterol binding protein 2): located in, IDA PMID:24245814; IEA
- Pate4 (prostate and testis expressed 4): located in, ISO; ISO PMID:18387948
- Pcsk4 (proprotein convertase subtilisin/kexin type 4): located in, IDA PMID:21302280
- Pla2g10 (phospholipase A2, group X): located in, IDA PMID:20424324; IEA
- Plcz1 (phospholipase C, zeta 1): located in, IDA PMID:35547809; IEA
- Pomt1 (protein-O-mannosyltransferase 1): located in, IDA (part of spermatid; part of testis) PMID:17456771
- Ppfia3 (protein tyrosine phosphatase, receptor type, f polypeptide (PTPRF), interacting protein (liprin), alpha 3): located in, IDA PMID:23124857; IEA; ISO
- Pramel1 (PRAME like 1): located in, IDA (part of spermatid) PMID:23565261; IDA (part of sperm) PMID:23565261; IEA
- Prkaca (protein kinase, cAMP dependent, catalytic, alpha): located in, IDA PMID:27105888; IEA
- Prss37 (serine protease 37): is active in, IBA | located in, ISS; IEA; ISO
- Prss55 (serine protease 55): located in, IDA PMID:30032357; IEA
- Rab2b (RAB2B, member RAS oncogene family): located in, IDA (occurs in spermatid) PMID:34714330; IEA
- Rab3a (RAB3A, member RAS oncogene family): located in, IDA (part of sperm) PMID:21128978
- Rcbtb2 (regulator of chromosome condensation (RCC1) and BTB (POZ) domain containing protein 2): located in, IDA (part of spermatid) PMID:22768142; IEA
- Semg1 (semenogelin 1): located in, IDA (part of sperm) PMID:17123940
- Septin12 (septin 12): located in, IDA PMID:35547809; IEA
- Slc9a8 (solute carrier family 9 (sodium/hydrogen exchanger), member 8): located in, IDA PMID:28476888; IEA
- Slirp (SRA stem-loop interacting RNA binding protein): located in, IDA PMID:23976951
- Slxl1 (Slx-like 1): located in, IDA (part of sperm) PMID:21698294
- Snapin (SNAP-associated protein): located in, IDA (part of spermatid) PMID:31146259
- Spaca1 (sperm acrosome associated 1): located in, IDA PMID:29065458; IEA; ISO
- Spaca3 (sperm acrosome associated 3): is active in, IBA | located in, IDA PMID:15982649
- Spaca4 (sperm acrosome associated 4): located in, IEA; ISO
- Spaca6 (sperm acrosome associated 6): located in, IDA PMID:32393636
- Spaca7 (sperm acrosome associated 7): located in, IDA PMID:22495889; IDA PMID:24307706; IEA; ISO
- Spaca9 (sperm acrosome associated 9): is active in, IBA | located in, IDA PMID:24256100; IEA
- Spag17 (sperm associated antigen 17): located in, IDA PMID:29690537; IEA
- Spag6l (sperm associated antigen 6-like): located in, IDA (part of spermatid) PMID:31146259
- Spam1 (sperm adhesion molecule 1): is active in, IBA | located in, IDA PMID:16330764
- Spata1 (spermatogenesis associated 1): located in, IDA PMID:31816150; IDA (part of spermatid) PMID:31816150; IEA
- Spesp1 (sperm equatorial segment protein 1): is active in, IBA | located in, IDA (part of spermatid) PMID:20375058; IEA; ISO
- Spink2 (serine peptidase inhibitor, Kazal type 2): is active in, IBA | located in, IDA PMID:21705336; IDA PMID:28554943; IDA (part of spermatid) PMID:31146259; IEA; 1 more
- Stk31 (serine threonine kinase 31): located in, IDA (part of spermatid) PMID:22205278
- Stx1a (syntaxin 1A (brain)): located in, EXP (part of spermatid) PMID:16540102
- Tbc1d21 (TBC1 domain family, member 21): located in, IDA (part of sperm) PMID:21128978; IEA
- Tcp1 (t-complex protein 1): located in, IDA (part of spermatid; part of germ cell of testis) PMID:2655925
- Tcp11 (t-complex protein 11): is active in, IBA | located in, IDA PMID:27105888; IDA PMID:9322250; IEA; ISO
- Tekt3 (tektin 3): located in, IDA PMID:37709195
- Tex101 (testis expressed gene 101): located in, IDA PMID:21724266; IDA PMID:27005865; IEA
- Tex22 (testis expressed gene 22): located in, IDA PMID:12359214; IEA
- Tmem210 (transmembrane protein 210): is active in, IBA | located in, ISS; IEA; ISO
- Tmprss12 (transmembrane (C-terminal) protease, serine 12): is active in, IBA | located in, IDA PMID:32529245; IDA PMID:35547804; IEA
- Trim36 (tripartite motif-containing 36): is active in, IBA | located in, IDA PMID:12917430; IEA
- Try5 (trypsin 5): located in, IDA PMID:10506205; IEA
- Tsks (testis-specific serine kinase substrate): located in, TAS PMID:18495105; IEA
- Tssk1 (testis-specific serine kinase 1): located in, TAS PMID:20729278; IEA
- Tssk2 (testis-specific serine kinase 2): located in, IDA PMID:18495105; IEA
- Tssk4 (testis-specific serine kinase 4): located in, TAS PMID:20729278; IEA
- Tuba8 (tubulin, alpha 8): is active in, IMP PMID:21041996
- Txndc8 (thioredoxin domain containing 8): located in, IDA (part of spermatocyte) PMID:15181017; ISO; IEA
- Zp3r (zona pellucida 3 receptor): located in, EXP (part of sperm) PMID:16540102; IDA (part of sperm) PMID:21640725; IDA PMID:23976951; IDA PMID:25605614; 1 more
- Zpbp (zona pellucida binding protein): is active in, IBA | located in, IDA PMID:17664285; IEA; ISO
- Zpbp2 (zona pellucida binding protein 2): is active in, IBA | located in, IDA PMID:17664285; IDA PMID:21880732; IEA

Genes annotated directly: located in, ISS; IEA; ISO (7):
Actl9, Septin14, Cfap119, Actrt1, Il4i1, Cfap65, Scnn1a

Genes annotated directly: located in, ISO (58):
Abcc9, Adam2, Adcy3, Arl13b, Atp8a2, Bbs9, Bmf, Capza3, Ccdc91, Cd46, Cox5b, Cpap, Csnk2a2, Dctn1, Egfbp2, Fabp9, Faf1, Fam209, Gnal, Hip1, Itgb1, Klk1, Klk1b1, Klk1b11, Klk1b16,
Klk1b21, Klk1b22, Klk1b24, Klk1b26, Klk1b27, Klk1b3, Klk1b4, Klk1b5, Klk1b8, Klk1b9, Loxl1, Lrpprc, Map4, Ndufb11, Nsf, Omp, Pdia3, Prkg1, Rab11fip5, Reep6, Rp2, Rpap3, Sbds, Sh3gl3, Slc8a3,
Spag11a, Spata31, Srpk2, Ssx2ip, Sugt1, Vdac2, Vps37a, Wbp11

Genes annotated directly: located in, ISO; IEA (13):
Kcnj11, Ctsh, Skil, Drd2, Spag8, Gnat3, Kit, Itga1, Arsa, Notch1, Calr, Cyp51, Tbxa2r

Genes annotated directly: located in, IEA (25):
- Sv2b
- Cdc42 (cell division cycle 42)
- Prss40 (serine protease 40)
- Clk3 (CDC-like kinase 3)
- Spata16 (spermatogenesis associated 16)
- Vezt (vezatin, adherens junctions transmembrane protein)
- Prss39 (serine protease 39)
- Ctnna1 (catenin alpha 1)
- Adam15 (ADAM metallopeptidase domain 15)
- Cimip4 (ciliary microtubule inner protein 4)
- Golga1 (golgin A1)
- Ssh2 (slingshot protein phosphatase 2)
- Dcxr (dicarbonyl L-xylulose reductase)
- Racgap1 (Rac GTPase-activating protein 1)
- Ift74 (intraflagellar transport 74)
- Dld (dihydrolipoamide dehydrogenase)
- Syt8 (synaptotagmin VIII)
- Morn2 (MORN repeat containing 2)
- Spaca7b (sperm acrosome associated 7B)
- Iqcf4 (IQ motif containing F4)
- Defb22 (defensin beta 22)
- Morn3 (MORN repeat containing 3)
- Iqcf5 (IQ motif containing F5)
- Arc (activity regulated cytoskeletal-associated protein)
- Rab2a (RAB2A, member RAS oncogene family)

Genes annotated directly: is active in, IBA (4):
- Lyzl6 (lysozyme-like 6)
- Spaca5 (sperm acrosome associated 5)
- Svs3a
- Tcp11x2 (t-complex 11 family, X-linked 2)

Further genes annotated to more specific terms (26):
Ift88, Dcst2, Bsg, Trip11, Izumo3, Mfge8, Dcst1, Tmem95, Rab6a, Slc2a3, Rnd2, Cav2, Usp8, Pla1a, Flot2, Cav1, Creb3l4, Tmem225, Tmco2, Pkdrej, Tmem190, Vps13b, Eqtn, Serpina5, Sun1,
Ccdc136

GO term: acrosomal vesicle
A structure in the head of a spermatozoon that contains acid hydrolases, and is concerned with the breakdown of the outer membrane of the ovum during fertilization. It lies just beneath the plasma membrane and is derived from the lysosome.
Identifier: GO:0001669
Synonyms: acrosomal granule; acrosome
Parent terms: is a secretory granule
Child terms with annotated genes: acrosomal membrane (49); acrosomal matrix (5); acrosomal lumen (3)
